microRNA set: Ischemic attack transient
Species: Homo sapiens
Database: miEAA, MNDR precursor

microRNAs (2):
- hsa-mir-208b
- hsa-mir-580
